microRNA set: negative regulation of mesenchymal cell apoptotic process
Species: Homo sapiens
Database: miEAA, miRPathDB GO Biological process mature

microRNAs (5):
- hsa-miR-199b-5p
- hsa-miR-138-5p
- hsa-miR-199a-5p
- hsa-miR-145-5p
- hsa-miR-22-3p
